Cell type: Myofibroblast, Tendon
Species: Mus musculus
Database: CellMarker 2.0
Cell Ontology: CL:0000186
Papers: Fibroblast fusion to the muscle fiber regulates myotendinous junction formation. Nature communications 2021 (PMID 34158500)
Tissue: Tendon
Condition: normal

Marker genes (11):
- Thbs4 (thrombospondin 4): experiment (PMID 34158500)
- Bgn (biglycan): experiment (PMID 34158500)
- Tn- C: experiment (PMID 34158500)
- Myf5 (myogenic factor 5): experiment (PMID 34158500)
- Col1a1 (collagen, type I, alpha 1): experiment (PMID 34158500)
- Myod1 (myogenic differentiation 1): experiment (PMID 34158500)
- Cdh15 (cadherin 15): experiment (PMID 34158500)
- Osr1 (odd-skipped related transcription factor 1): experiment (PMID 34158500)
- PDGFRα: experiment (PMID 34158500)
- Ankrd1 (ankyrin repeat domain 1): experiment (PMID 34158500)
- Pax7 (paired box 7): experiment (PMID 34158500)
